PAX6 (paired box 6)
Homo sapiens, ChEA3 tissue library, other lower GI

Content: genes co-expressed with the factor in samples of this tissue

Co-expressed genes (300):
NXT2, FMR1, AC069282.6, CCNJ, TAF5, RP3-468K18.6, ZBTB6, AC008914.1, CTD-2062F14.2, OSTCP1, IMPG1, FAM76B, BBS10, CTD-2623N2.3, TRIM60P18, VPS26A, ZNF770, FAR1, SCOC, RP11-255H23.5, SLC10A5, RAD23B, GTF2A1, RP11-110I1.5, ELOCP19,
IPO7, CGGBP1, VN1R83P, ACTR2, FAM8A1, MICU2, DCAF17, RP11-397J20.1, RP13-210D15.8, PURB, PAIP1P1, SLC25A46, ZBTB33, PPP1CB, SMIM13, SLC25A36, CTD-2561J22.2, NDFIP1, RP11-242D8.2, ZBTB26, TRUB1, FCF1P2, ELMOD2, DCD, RP11-724O16.1,
RP11-603J24.9, AC008746.5, TRMT1L, GABPA, FBXO11, UBA5, SPCS3, NAA30, ZXDB, RP11-517P14.7, RAB5A, LIG4, MBLAC2, RP11-611L7.2, SMIM17, UHMK1, TWF1, RP11-258C19.4, DCK, FAM199X, FASTKD3, PDIK1L, IMPACT, SLC68A2P, RWDD4,
LYSMD3, LRRC39, CARNMT1, CALM2P2, STAM2, ALG6, TRAPPC13, TAS2R20, ARL13A, MIS12, FOXD4L5, TMX3, RCHY1, RP11-562I5.1, CNOT6, ZNF92, IGIP, ETNK1, MTATP6P26, DDX6, CPNE3, TTC14, TMEM263, SLC25A40, ZHX1,
UBE2E1, PCNP, ZNF878, YAP1, ARF6, ATG4C, NFYB, NOXRED1, MANEA, MSTN, BMI1, RP11-562I5.2, TIGD7, CTAGE7P, RP11-458F8.1, VN1R81P, PRDM10, RP11-488L18.4, BMS1P16, CHIC1, LIN9, RIMOC1, DCUN1D4, PRPF39, GTF2H2C_2,
RANBP6, RCOR3, TLCD4-RWDD3, UFM1, PPP4R3B, EIF1AX, ZNF670, RP11-478C6.6, ZRANB2, ARL15, SOCS4, LRRC70, DSCC1, ZDHHC17, ZNF326, RP11-326C3.16, CATSPERE, AC087350.1, LRRC40, RP11-526D8.11, PNRC2, LEMD3, CPOX, TMEM123, ZNF449,
AP1S2, UBE2K, RP4-800G7.3, GOLGA8J, TSLIG3B, POLI, SGPP1, MYSM1, GOLT1B, IKZF5, SLC22A16, EIF3EP1, PPP6C, RBM45, HS2ST1, VAMP4, AGL, INTS2, TRMT13, CAPZA1, DPP8, EPM2AIP1, SRSF10, DNAJC25-GNG10, RANP4,
ZNF726, RRM2B, RPE, PPP3R1, ETAA1, STXBP3, YOD1, ZFP69, NDUFA5, RP1-7G5.5, MARCHF5, CLDN12, SYNCRIP, ZNF181, GNPDA2, RFXAP, ZNF24, EIF4EP1, FGFR1OP2, MIER1, POLR2KP1, CTA-246H3.11, TMED7, RNF139, OCLM,
RNFT1, DCUN1D1, C18orf54, CD46, MAGOH2P, AZIN1, RP11-585F1.6, CTC-493P15.2, RPL31P52, CMTR2, FPGT, GXYLT1, NUDT21, DIPK2A, MTFR1, TIPRL, RP11-30L15.4, RP11-814E24.3, SPATA2P1, RP11-295H24.3, BNIP3P17, SRP9, ZNF204P, PRPS1P2, MTX3,
FGF8, MINPP1, RNF11, ZFP2, CTD-3105H18.4, SERP1, MBTD1, BCLAF1, FNBP1L, TRAPPC6B, ZNF354C, ZMPSTE24, PPTC7, AACSP1, PRKAA1, PRPF40A, ANKRD13C, TMEM167A, YWHAZ, PAQR3, CBFB, BORA, ZNF833P, PLPP6, DYNLT2,
SMIM15, UBE2D3, TGDS, RP11-835E18.4, BCAS2, COPS2, YWHAZP4, TTC32, PCMTD2, CDC50A, RBM18, PEX3, ZFP1, TAF1A, RNF146, MTND5P28, SYPL1, PHEX, EFCAB7, BIRC2, RP11-678L1.1, RBAK, ZNF572, SNRPGP14, TBC1D15,
ZBTB41, AP1AR, PAIP1, DENR, KCTD9, RP3-382I10.7, EXOC8, MTND4P23, RP11-586E1.1, G3BP2, SRSF1, SFPQ, CDC42, DORIP1, C2CD5, RP11-536L3.4, NEDD1, DNAAF2, PLEKHF2, CH17-258A22.4, RP11-1365D11.1, MSL2, YES1, NUDT12, MIER3
